# Ncoa1 (nuclear receptor coactivator 1)

Organism: Mus musculus
Source: RegNetwork

Targets (13):
- Ar (androgen receptor)
- Carm1 (coactivator-associated arginine methyltransferase 1)
- Ep300 (E1A binding protein p300)
- Myod1 (myogenic differentiation 1)
- Ncoa3 (nuclear receptor coactivator 3)
- Nr1i3 (nuclear receptor subfamily 1, group I, member 3)
- Nr3c1 (nuclear receptor subfamily 3, group C, member 1)
- Nr5a1 (nuclear receptor subfamily 5, group A, member 1)
- Nrip1 (nuclear receptor interacting protein 1)
- Rara (retinoic acid receptor, alpha)
- Sfn (stratifin)
- Thrb (thyroid hormone receptor beta)
- Vdr (vitamin D (1,25-dihydroxyvitamin D3) receptor)
